Phenotype: polytene chromosome band
Species: Drosophila melanogaster
Database: FlyBase phenotype annotations (phenotypic class, or the anatomical structure affected)

Genes whose perturbation gives this phenotype (6):
- Invadolysin (invadolysin): Invadolysin<4Y7> PMID:15557119; Invadolysin<1> PMID:15557119
- JIL-1 (JIL-1 kinase): JIL-1<z2> (male) PMID:16339185
- otu (ovarian tumor): otu<11> (ectopic) PMID:12584247
- pzg (putzig): pzg<7.1> PMID:15292401
- RfC4 (Replication factor C subunit 4): RfC4<A18> PMID:11438670; RfC4<e20> PMID:11438670
- SuUR (Suppressor of Under-Replication): SuUR<ES> (ectopic) PMID:12584247; SuUR<ES> PMID:11862456
